Organism: Homo sapiens
Source: Enrichr library Orphanet Augmented 2021
Set type: genes associated with a disease
Resource: http://www.orphadata.org/

Genes (107):
- SOX3 (SRY-box transcription factor 3)
- IGF2BP1 (insulin like growth factor 2 mRNA binding protein 1)
- ENAH (ENAH actin regulator)
- TUBB2B (tubulin beta 2B class IIb)
- MEX3A (mex-3 RNA binding family member A)
- E2F7 (E2F transcription factor 7)
- IGFBPL1 (insulin like growth factor binding protein like 1)
- MID1 (midline 1)
- CBX2 (chromobox 2)
- MSI1 (musashi RNA binding protein 1)
- GFY (golgi associated olfactory signaling regulator)
- ZIC2 (Zic family zinc finger 2)
- FNBP1L (formin binding protein 1 like)
- DNMT3B (DNA methyltransferase 3 beta)
- SALL4 (spalt like transcription factor 4)
- FOXA2 (forkhead box A2)
- VASH2 (vasohibin 2)
- CSNK2A1 (casein kinase 2 alpha 1)
- PAICS (phosphoribosylaminoimidazole carboxylase and phosphoribosylaminoimidazolesuccinocarboxamide synthase)
- CLDN6 (claudin 6)
- TTK (TTK protein kinase)
- NKAIN1 (sodium/potassium transporting ATPase interacting 1)
- TRIM71 (tripartite motif containing 71)
- PROP1 (PROP paired-like homeobox 1)
- CRYGEP (crystallin gamma E, pseudogene)
- CNMD (chondromodulin)
- HMGA2 (high mobility group AT-hook 2)
- MSH6 (mutS homolog 6)
- KIAA1549 (KIAA1549)
- OTX2 (orthodenticle homeobox 2)
- BEND3 (BEN domain containing 3)
- FZD5 (frizzled class receptor 5)
- EFNA2 (ephrin A2)
- CENPVL1 (centromere protein V like 1)
- GLI2 (GLI family zinc finger 2)
- TICRR (TOPBP1 interacting checkpoint and replication regulator)
- MYO3A (myosin IIIA)
- CHRNA3 (cholinergic receptor nicotinic alpha 3 subunit)
- KLHL23 (kelch like family member 23)
- ROR1 (ROR family WNT receptor 1)
- HES3 (hes family bHLH transcription factor 3)
- FGFR4 (fibroblast growth factor receptor 4)
- ZIC5 (Zic family zinc finger 5)
- CYP26A1 (cytochrome P450 family 26 subfamily A member 1)
- ART5 (ADP-ribosyltransferase 5)
- TMEFF1 (transmembrane protein with EGF like and two follistatin like domains 1)
- FBN3 (fibrillin 3)
- MTCL1 (microtubule crosslinking factor 1)
- FRAS1 (Fraser extracellular matrix complex subunit 1)
- EPHA8 (EPH receptor A8)
- PRTG (protogenin)
- KDM1A (lysine demethylase 1A)
- SOX2 (SRY-box transcription factor 2)
- TMSB15A (thymosin beta 15A)
- HSPA4 (heat shock protein family A (Hsp70) member 4)
- RCOR2 (REST corepressor 2)
- FOXD3 (forkhead box D3)
- EFNB3 (ephrin B3)
- FGF19 (fibroblast growth factor 19)
- PHF21B (PHD finger protein 21B)
- ECT2 (epithelial cell transforming 2)
- COL4A6 (collagen type IV alpha 6 chain)
- FEZF1 (FEZ family zinc finger 1)
- ZIC3 (Zic family zinc finger 3)
- SCAND3 (SCAN domain containing 3)
- SYT6 (synaptotagmin 6)
- ADAMTS20 (ADAM metallopeptidase with thrombospondin type 1 motif 20)
- HCN4 (hyperpolarization activated cyclic nucleotide gated potassium channel 4)
- SHISAL2B (shisa like 2B)
- LHX4 (LIM homeobox 4)
- GET1P1 (GET1 pseudogene 1)
- FGF4 (fibroblast growth factor 4)
- LGR4 (leucine rich repeat containing G protein-coupled receptor 4)
- RAB40A (RAB40A, member RAS oncogene family)
- PALM3 (paralemmin 3)
- HESX1 (HESX homeobox 1)
- SMARCA1 (SNF2 related chromatin remodeling ATPase 1)
- LRP6 (LDL receptor related protein 6)
- GBX2 (gastrulation brain homeobox 2)
- PIMREG (PICALM interacting mitotic regulator)
- COL2A1 (collagen type II alpha 1 chain)
- POU1F1 (POU class 1 homeobox 1)
- LIN28B (lin-28 RNA binding posttranscriptional regulator B)
- GPR50 (G protein-coupled receptor 50)
- CER1 (cerberus 1, DAN family BMP antagonist)
- SLC7A3 (solute carrier family 7 member 3)
- ONECUT2 (one cut homeobox 2)
- JADE3 (jade family PHD finger 3)
- FZD7 (frizzled class receptor 7)
- SIX4 (SIX homeobox 4)
- DEPDC1 (DEP domain containing 1)
- NASP (nuclear autoantigenic sperm protein)
- PCGF2 (polycomb group ring finger 2)
- MSH2 (mutS homolog 2)
- IRS4 (insulin receptor substrate 4)
- TENM3 (teneurin transmembrane protein 3)
- ACVR2B (activin A receptor type 2B)
- CDC25A (cell division cycle 25A)
- HDAC2 (histone deacetylase 2)
- CLGN (calmegin)
- TEAD1 (TEA domain transcription factor 1)
- SCML2 (Scm polycomb group protein like 2)
- IGDCC3 (immunoglobulin superfamily DCC subclass member 3)
- AADAT (aminoadipate aminotransferase)
- BUB1B (BUB1 mitotic checkpoint serine/threonine kinase B)
- IL17RD (interleukin 17 receptor D)
- HMGB3 (high mobility group box 3)

Gene set: Combined pituitary hormone deficiencies, genetic forms ORPHA:95494
